Organism: Drosophila melanogaster
Source: FlyBase gene groups

Members (16):
- CG18473 (uncharacterized protein)
- CG5707 (uncharacterized protein)
- CG7632 (uncharacterized protein)
- CG15820 (uncharacterized protein)
- meep (meep)
- CG32112 (uncharacterized protein)
- lama (lamina ancestor)
- fal (falten)
- CG11309 (uncharacterized protein)
- kraken (kraken)
- CG9119 (uncharacterized protein)
- Mesh1 (Metazoan SpoT homolog-1)
- CG3308 (uncharacterized protein)
- CG15879 (uncharacterized protein)
- CG5704 (uncharacterized protein)
- PGAP3 (Post-GPI attachment to proteins 3)

Gene group: Unclassified ester bond hydrolases (EBH-U)
Identifier: FBgg0001616
Parent terms: subgroup of Ester bond hydrolases (EBH)
